# phosphatidylserine catabolic process

Organism: Caenorhabditis elegans
Source: Gene Ontology annotations
Aspect: biological process
Evidence codes: IBA biological aspect of ancestor

The chemical reactions and pathways resulting in the breakdown of phosphatidylserines, any of a class of glycerophospholipids in which the phosphatidyl group is esterified to the hydroxyl group of L-serine.

Genes annotated directly (2):
- abhd-12 (Serine aminopeptidase S33 domain-containing protein): involved in, IBA
- F37A4.1 (alpha/beta hydrolase): involved in, IBA

Identifier: GO:0006660
Synonyms: phosphatidylserine breakdown; phosphatidylserine catabolism; phosphatidylserine degradation
Parent terms: is a phosphatidylserine metabolic process; is a modified amino acid catabolic process; is a glycerophospholipid catabolic process
